Organism: Canis lupus familiaris
Source: Gene Ontology annotations
Aspect: biological process
Evidence codes: IEA electronic annotation

Genes annotated directly (1):
- SLC46A1 (solute carrier family 46 member 1): involved in, IEA

GO term: methotrexate transport
The directed movement of methotrexate, 4-amino-10-methylformic acid, into, out of or within a cell, or between cells, by means of some agent such as a transporter or pore. Methotrexate is a folic acid analogue and a potent competitive inhibitor of dihydrofolate reductase.
Identifier: GO:0051958
Parent terms: is a dicarboxylic acid transport; is a nitrogen compound transport
